Set: PMC3419980-leu201249x4.xls-POLII-RUNX1ETO Peaks 2fold-All Gene Regions Having RUNX1 ETO Peaks Genes Where PolII Changes More Than 2-Fold RUNX1
Species: Homo sapiens
Database: Enrichr library Rummagene transcription factors
Study: PMC3419980
Set type: gene sets mined from supplementary tables of open-access papers
Resource: https://rummagene.com/

Genes (185):
APOLD1, SUSD1, GNG4, SLC39A11, RPL10A, ZEB2, NCF1C, LRPAP1, RNASE2, FBXL14, NXPH3, ST3GAL1, CTNNBL1, STK10, USP20, SLX4IP, FERMT3, SRGN, ZFP36L2, PTPRS, NCF1, MXI1, STING1, TNFRSF1A, MXRA7,
GLRX, SNX20, CEBPA, AQP3, ARHGEF18, LMO2, NFE2, RGMA, ACAD9, OTOL1, PTPN22, RFLNB, ATG16L1, ITGA4, ABTB2, ZYX, TSNAX, DPH3, TLE4, OLIG2, TPM4, SPTBN1, ZC3H12A, CSF1R, PSMA7,
PTPRC, DRC7, CCL3L3, IRF2BP2, CXCR4, TBC1D5, LTC4S, SLCO4C1, RRAGC, DYSF, NR3C1, PHOX2A, OXR1, PTGER1, MIDEAS, SLC39A3, ABHD2, YY1AP1, ANGPTL1, CTSG, CORO1C, VSIG4, CCND1, CEBPE, ZDHHC19,
HSH2D, MTHFD1L, RCSD1, GJD4, HIPK1, CBX5, AFF2, MGAT4B, RNF144A, LGMN, RNF166, DPH3P1, CARTPT, PTGER4, AUH, PPP1R27, CCL18, CFLAR, RET, GNG2, LYST, CITED4, NUDT16L1, HOXA1, ABI3,
EIF5, STK17B, STYK1, BCL9L, TLR9, NKD2, CCL3L1, EGFL7, QTMAN, NUDT1, SPIN1, ELMO1, PRDM10, XCR1, MYB, GON4L, ANKFN1, FIGNL1, COLGALT2, CAPZB, BAHCC1, HEXD, ARTN, AIFM2, PHLPP1,
RPL32, ID4, BIN3, HCST, CEBPB, XCL2, SEMA4A, CBFA2T3, CHST11, ZBTB16, THEMIS2, NKX6-2, RNASE3, UHRF1, GABRR2, CD82, TACC1, CAMSAP1, CHMP6, CCL3, PTEN, PJA2, DUSP19, ADORA2A, ETV5,
TSSK3, FOXL2, RNF125, INPP4A, IGFBP4, XCL1, TRAP1, RASA3, SMOX, BEND6, VPS35, MATCAP2, S100B, LRFN4, ADAMTS1, RFX2, FCGR2A, RFFL, NCF1B, SLC48A1, ATP5MK, TARBP1, EMID1, TOP2B, C1GALT1C1,
GNB1L, MMP25, RASGRP2, VSIR, EPS8L3, LAPTM5, ELAVL1, CEBPD, DGKH, FXN
